Organism: Homo sapiens
Source: ChEA3 tissue library, all tissues
Content: genes co-expressed with the factor in samples of this tissue

Co-expressed genes (300):
RP11-834C11.12, PPP4R3C, FOXD4L1, RP11-149F8.3, SNX18P10, RP11-12A20.6, SNX18P25, EIF4EP5, CEACAMP3, TRPM5, RP11-561N12.5, GRK1, SNX18P12, HOXC4, GXYLT1P5, TESK2, POU2F3, SOHLH1, FAM27E3, HOXA4, DUX4L19, MYL6P2, RP11-216M21.1, HLA-V, ADAP1,
HOXC6, KRT8P34, CDRT15P14, SPMIP9, HOXB8, HOXC10, GRID2IP, ZNF585B, NUPR1, AP000350.10, AC079248.1, PHB1P8, RP11-548K12.1, BORCS8, KDELR1, FBXO47, RP11-822E23.6, AC013470.8, GXYLT1P4, AC009299.4, AGO2, RP11-344H11.5, KIF26B, RPS7P13, FAM27E2,
REXO1L2P, CENPP, SAMD11, FOXD4, RP11-175B9.2, MROH7, HOXB5, RP5-836E8.1, DND1P1, DRD5P2, PCDHGA3, RPL23P4, IGHV1OR15-1, RP11-294C11.4, RBM47, POU2AF1, JMJD8, RPS7P5, ZNF72BP, RP11-160C18.2, P2RY11, FSCN2, PRR36, FN3KRP, EHMT1,
RP11-430C1.2, TAS1R3, GFER, SAPCD2, TLE1P1, MRPL49, AC008427.2, PGPEP1L, NDP, AKT1S1, ATXN3, SLC38A11, ANP32AP1, CIMIP2C, HMGB3P20, FZR1, TUBB8P6, RP11-6J24.3, RP11-12A20.4, HOXC13, TELO2, RECQL4, POU2AF2, RSPO4, PIRT,
OR6L2P, RP11-641A6.5, TREX2, RAB23, HOXC9, RTEL1-TNFRSF6B, SLC33A2, WDR90, LLNLR-304A6.2, CSNK1D, HOXD8, SERPINB4, TRIP6, ZNF628, MEIOB, TPM3P1, MRPS12, SLC25A1, RNF225, NAA10, NECAB3, RMND5B, MTA1, RP11-356O24.1, PRR12,
ANGPTL8, ACBD4, MCCD1, CASTOR2, RAD51, PGAM1P2, DUS1L, GOLGA8G, MAVS, TRAV30, MMP26, DMPK, TLCD3A, TEX101, P2RX2, RTEL1, SPSB2, ZNF276, KMT2D, RP11-603B24.2, P4HA2, CEP295NL, MPV17L2, KRT8P24, ADGRF3,
ZNF446, SLC25A10, RABL6, HNRNPLP2, HAUS5, LENEP, DNASE1L2, IGKJ1, BMX, MSLNL, HMX1, RP11-483K5.2, CD79B, EEF1B2P2, TIGD5, PRPH, SLC5A7, CRCP, DGCR8, CCDC97, PGP, TOR1B, C8orf82, MAP3K12, RRP7A,
HOXC11, SRCAP, TRIM41, EBNA1BP2, CTD-2318O12.1, PRSS36, NKX2-5, AC016753.1, ZNF205, ACP4, AC108479.2, RPL27, POLR3H, ARHGDIA, CTB-60B18.10, RP1-200G19.1, DND1, RP11-51L5.2, RRS1, SH3PXD2A, SLFN11, LRRC61, PLEKHG5, ANKRD52, ZNF324,
WFIKKN1, MLST8, RP11-533F5.2, PTGER1, WASH5P, B4GALT2, FOXN1, RPL36A-HNRNPH2, SERTAD3, HOXB6, CTU2, INPP5E, NFKBIL1, SPHK2, TMEM184A, KCNJ6, CDH24, SENP3, ELOA3P, GGCX, PLEKHG4, TMEM120B, SMG1P7, MFSD12, MLXIP,
ADAM33, RP11-491H9.3, ADGRL1, HOXA5, HOXB13, RASEF, CRTC3, PIPSL, SLFNL1, AC009237.11, CASKIN2, SOCS5P4, GIPC1, RAB11FIP3, IGSF9, RPS3AP42, OBP2B, RP3-507I15.1, PRMT7, MANEA, RAI1, RPL7A, ZBTB12, TBX1, AL132640.1,
MTCL2, KAZALD1, CDKN2A, AVIL, BTBD19, SPINDOC, SOAT2, CIMAP1A, AC004980.7, EME2, SIGLEC16, KCNQ4, RP3-406A7.1, ARFRP1, TEAD4, DNTTIP1, UNKL, HOXD4, NAXE, MBD3, RP11-356M20.1, TONSL, IRF3, FOXD4L4, MRPL24,
CHCHD10, MC2R, SLC35B2, IGKV1OR9-2, PRDX4, MROH1, PAQR4, PLP2, NME2, PPP1R14B, ENPP7P1, SMG5, ZFP41, CARD10, AC009336.19, PINX1, RP11-536C10.3, CDC34, SEPHS1P1, SCRIB, SYDE1, KLF14, PEX39, RGS13, RPS20P31

Transcription factor: HOXC5 (homeobox C5)
